GO term: protein heterooligomerization
Species: Sus scrofa
Database: Gene Ontology annotations
Description: The process of creating protein oligomers, compounds composed of a small number, usually between three and ten, of component monomers that are not all identical. Oligomers may be formed by the polymerization of a number of monomers or the depolymerization of a large protein polymer.
Identifier: GO:0051291
Synonyms: protein heterooligomer assembly; protein heterooligomer biosynthesis; protein heterooligomer biosynthetic process; protein heterooligomer formation
Parent terms: is a protein complex oligomerization
Child terms with annotated genes: protein heterotetramerization (7)
Aspect: biological process
Evidence codes: IEA electronic annotation

Genes annotated directly: involved in, IEA (5):
- CALHM1 (calcium homeostasis modulator 1)
- TMEM120A (transmembrane protein 120A)
- ZNF777 (zinc finger protein 777)
- MAT2A (methionine adenosyltransferase 2A)
- CALHM3 (calcium homeostasis modulator 3)

Further genes annotated to more specific terms (7):
CPSF7 FARSA HSD17B8 KRT1 KRT10 PKD1 RRM1
